Organism: Candida albicans SC5314
Source: Gene Ontology annotations
Aspect: molecular function
Evidence codes: IBA biological aspect of ancestor

Genes annotated directly (1):
- TYR1: enables, IBA

GO term: prephenate dehydrogenase (NAD+) activity
Catalysis of the reaction: NAD+ + prephenate = (4-hydroxyphenyl)pyruvate + CO2 + NADH.
Identifier: GO:0008977
Parent terms: is a oxidoreductase activity, acting on the CH-CH group of donors, NAD or NADP as acceptor
